Organism: Homo sapiens
Source: DisGeNET, all sources
Class: Finding

Score 0.1 to 0.3 (103):
- ACTB (actin beta)
- ACTG1 (actin gamma 1)
- AGL (amylo-alpha-1,6-glucosidase and 4-alpha-glucanotransferase)
- ATP7A (ATPase copper transporting alpha)
- KIF1A (kinesin family member 1A)
- BMP2 (bone morphogenetic protein 2)
- BRAF (B-Raf proto-oncogene, serine/threonine kinase)
- CDK5 (cyclin dependent kinase 5)
- DPYD (dihydropyrimidine dehydrogenase)
- SLC26A2 (solute carrier family 26 member 2)
- EDN1 (endothelin 1)
- EIF2S3 (eukaryotic translation initiation factor 2 subunit gamma)
- ELN (elastin)
- EXTL3 (exostosin like glycosyltransferase 3)
- EYA1 (EYA transcriptional coactivator and phosphatase 1)
- FBN1 (fibrillin 1)
- FGF3 (fibroblast growth factor 3)
- FLNA (filamin A)
- GATA4 (GATA binding protein 4)
- GNAI3 (G protein subunit alpha i3)
- GNAS (GNAS complex locus)
- H1-4 (H1.4 linker histone, cluster member)
- HRAS (HRas proto-oncogene, GTPase)
- HSPG2 (heparan sulfate proteoglycan 2)
- IDUA (alpha-L-iduronidase)
- KIF11 (kinesin family member 11)
- KRAS (KRas proto-oncogene, GTPase)
- LMNA (lamin A/C)
- MECP2 (methyl-CpG binding protein 2)
- MOCS1 (molybdenum cofactor synthesis 1)
- MOCS2 (molybdenum cofactor synthesis 2)
- NOTCH2 (notch receptor 2)
- NRAS (NRAS proto-oncogene, GTPase)
- OCRL (OCRL inositol polyphosphate-5-phosphatase)
- PAX1 (paired box 1)
- PCNT (pericentrin)
- PIK3CA (phosphatidylinositol-4,5-bisphosphate 3-kinase catalytic subunit alpha)
- PLCB4 (phospholipase C beta 4)
- MAP2K1 (mitogen-activated protein kinase kinase 1)
- MAP2K2 (mitogen-activated protein kinase kinase 2)
- PSPH (phosphoserine phosphatase)
- ALDH18A1 (aldehyde dehydrogenase 18 family member A1)
- SC5D (sterol-C5-desaturase)
- SCN8A (sodium voltage-gated channel alpha subunit 8)
- SH3BP2 (SH3 domain binding protein 2)
- SIM1 (SIM bHLH transcription factor 1)
- SON (SON DNA and RNA binding protein)
- SOX11 (SRY-box transcription factor 11)
- MAP3K7 (mitogen-activated protein kinase kinase kinase 7)
- TAFAZZIN (tafazzin, phospholipid-lysophospholipid transacylase)
- TBCE (tubulin folding cofactor E)
- TCF4 (transcription factor 4)
- STX16 (syntaxin 16)
- AIP (AHR interacting HSP90 co-chaperone)
- CRLF1 (cytokine receptor like factor 1)
- TRIP12 (thyroid hormone receptor interactor 12)
- ZNHIT3 (zinc finger HIT-type containing 3)
- TECPR2 (tectonin beta-propeller repeat containing 2)
- FBLN5 (fibulin 5)
- STAG2 (STAG2 cohesin complex component)
- PUF60 (poly(U) binding splicing factor 60)
- KDM6B (lysine demethylase 6B)
- RPGRIP1L (RPGRIP1 like)
- TGDS (TDP-glucose 4,6-dehydratase)
- CLCF1 (cardiotrophin like cytokine factor 1)
- PIGN (phosphatidylinositol glycan anchor biosynthesis class N)
- B9D1 (B9 domain containing 1)
- PCLO (piccolo presynaptic cytomatrix protein)
- EFEMP2 (EGF-like fibulin extracellular matrix protein 2)
- WDPCP (WD repeat containing planar cell polarity effector)
- MLXIPL (MLX interacting protein like)
- IFT52 (intraflagellar transport 52)
- IER3IP1 (immediate early response 3 interacting protein 1)
- TMEM216 (transmembrane protein 216)
- WAC (WW domain containing adaptor with coiled-coil)
- MKS1 (MKS transition zone complex subunit 1)
- CEP55 (centrosomal protein 55)
- SLC29A3 (solute carrier family 29 member 3)
- CCDC88A (coiled-coil and HOOK domain protein 88A)
- IFT122 (intraflagellar transport 122)
- KMT2E (lysine methyltransferase 2E (inactive))
- KLHL7 (kelch like family member 7)
- RPGRIP1 (RPGR interacting protein 1)
- KIDINS220 (kinase D interacting substrate 220)
- WDR35 (WD repeat domain 35)
- CC2D2A (coiled-coil and C2 domain containing 2A)
- WDR19 (WD repeat domain 19)
- ELMO2 (engulfment and cell motility 2)
- TMEM231 (transmembrane protein 231)
- TBL1XR1 (TBL1X/Y related 1)
- CSPP1 (centrosome and spindle pole associated protein 1)
- TCTN2 (tectonic family member 2)
- CEP290 (centrosomal protein 290)
- WDR26 (WD repeat domain 26)
- B9D2 (B9 domain containing 2)
- GPR101 (G protein-coupled receptor 101)
- TMEM107 (transmembrane protein 107)
- SHANK3 (SH3 and multiple ankyrin repeat domains 3)
- TMEM67 (transmembrane protein 67)
- NEK9 (NIMA related kinase 9)
- ASXL1 (ASXL transcriptional regulator 1)
- NALCN (sodium leak channel, non-selective)
- SH3PXD2B (SH3 and PX domains 2B)

Disease: Full cheeks
UMLS: C1866231
